Organism: Homo sapiens
Source: Gene Ontology annotations
Aspect: biological process
Evidence codes: IBA biological aspect of ancestor; IDA direct assay; IEA electronic annotation; IMP mutant phenotype

Genes annotated directly (4):
- ITGA4 (integrin subunit alpha 4): involved in, IEA
- LCK (LCK proto-oncogene, Src family tyrosine kinase): involved in, IMP (occurs in T cell) PMID:27400149
- MDK (midkine): involved in, IMP PMID:24458438
- SKAP1 (src kinase associated phosphoprotein 1): involved in, IDA (occurs in T cell) PMID:12652296; IBA

Further genes annotated to more specific terms (244):
ARID2, HLA-DRA, NFKBIZ, IL23R, ZBTB16, PIK3R6, DUSP10, ACTL6B, IL2RA, SMARCA4, RASAL3, HLA-DMA, ARID1B, ABL1, SELP, RUNX3, PCK1, MAP3K8, FUT7, CCR2, IL1A, GCNT1, CD86, IGFBP2, CHST4,
ICOS, HLA-DRB4, SMARCD2, TNFRSF14, CD81, CD5, LILRB4, CD28, IL21, CSK, VSIR, EFNB2, KAT5, VAV1, PPP3CA, FLOT2, CCDC88B, EBI3, ACTL6A, CD1D, HLA-G, ICOSLG, IGF1, ACTB, YES1,
PIK3CD, CD160, NLRP3, OPA1, GLI2, ITGB2, NR4A3, SOX4, ST3GAL4, XBP1, SIRPA, HLA-DQA1, TNFSF4, PNP, ZMIZ1, BCL6, LILRB2, IL2, TNFSF14, SMARCC1, SMARCD3, TESPA1, SLAMF1, SIRPB1, SOX13,
RARA, SIRPG, MIR30B, CD27, RASGRP1, SOCS5, CD274, HLA-A, ANXA1, IL15, CD47, TYK2, BRD4, HLA-DPA1, CD4, CD3E, RHOH, RHOA, HSPH1, XCL1, HMGB1, DOCK8, PDPK1, HLA-DRB3, FOXO3,
HHLA2, SMARCA2, TNFRSF13C, ELANE, HSPD1, NCK1, VNN1, AKT1, CD276, MTOR, SMARCE1, TMIGD2, SMARCD1, CD209, TGFB1, FOXP3, PYCARD, CCL5, IL7, RELA, HLA-DQB1, GLI3, EPHA4, IL7R, PTPRC,
IL23A, CCL19, TGFBR2, SART1, NOD2, CARD11, NFAT5, IL2RG, YWHAG, TNFSF9, TFRC, CD6, NCK2, FCHO1, THY1, HAS2, CCL2, HLA-DRB5, CYRIB, HLA-DOA, KLRK1, MIR92A1, ZP3, ADAM8, EP300,
PBRM1, SELE, MIR21, IL36B, PTPN11, HLA-DPB1, CLECL1, CD44, B2M, IRAK1, EPO, FUT4, CCR7, IL12RB2, JAK2, PRKCZ, NCKAP1L, IL12B, GATA3, ZBTB1, SRC, PHF10, KLHL25, SOCS1, IL1B,
BRD2, PRKCQ, TNF, LEF1, HLA-DQA2, HLA-E, ARID1A, FADD, HLA-DRB1, LEP, AIF1, ZBTB7B, IL18, IL6ST, ETS1, CD70, PTPN6, HAVCR2, KLHL22, IL12RB1, LYN, HLA-DMB, SMARCB1, IHH, CAV1,
IL4, ALOX5, CR1, HLA-DOB, FBXO38, GPR65, CCL21, SMARCC2, CD80, SLC7A1, CD55, CHST2, ABL2, PRKAA1, MALT1, FYN, ZAP70, NR5A2, IGF2, IL12A, DPP4, CBFB, SOX12, AGER, RAG1,
NFKBID, BMI1, BRD7, VCAM1, CD46, HLA-DQB2, CD24, RUNX1, ZP4, IL6, TNFSF11, SHH, TRAF6, AMBRA1, AP3B1, CD40LG, IL4I1, NKAP, LGALS9

GO term: positive regulation of leukocyte cell-cell adhesion
Any process that activates or increases the frequency, rate or extent of leukocyte cell-cell adhesion.
Identifier: GO:1903039
Synonyms: positive regulation of leukocyte adhesion; positive regulation of leukocyte cell adhesion; up regulation of leukocyte adhesion; up regulation of leukocyte cell adhesion; up regulation of leukocyte cell-cell adhesion; up-regulation of leukocyte adhesion
Parent terms: is a positive regulation of cell-cell adhesion; is a regulation of leukocyte cell-cell adhesion
Regulates: positively regulates leukocyte cell-cell adhesion
Child terms with annotated genes: positive regulation of T cell activation (224); positive regulation of monocyte aggregation (3); positive regulation of leukocyte adhesion to vascular endothelial cell (25)
